MP_ABNORMAL_RETINA_ROD_BIPOLAR_CELL_MORPHOLOGY
Mus musculus, MSigDB 2026.2.Mm, Mammalian Phenotype Ontology

any structural anomaly of the bipolar cells that function in low light and transmit signals only through amacrine cells

Exact source: MP:0006074

Members (22):
Bhlhe23 Amigo2 Tlr4 C3ar1 Gnat2 Dab1 Fat3 Cngb1 Reln Dscaml1 Ppt1 Atoh7 Cabp4 Cfh Crx Cacna1f Gnb3 C3 Sstr2 Slc4a3 Sstr1 Amigo1
